positive regulation of RNA export from nucleus (GO:0046833)
Homo sapiens, miEAA, GO Annotations indirect mature

microRNAs (77):
- hsa-miR-18a-3p
- hsa-miR-1303
- hsa-miR-6832-5p
- hsa-miR-362-3p
- hsa-miR-6501-5p
- hsa-miR-548v
- hsa-miR-7-1-3p
- hsa-miR-505-3p
- hsa-miR-92a-3p
- hsa-miR-193a-5p
- hsa-miR-1283
- hsa-miR-877-3p
- hsa-miR-34a-5p
- hsa-miR-203a-3p
- hsa-miR-329-3p
- hsa-miR-877-5p
- hsa-miR-570-3p
- hsa-miR-10a-3p
- hsa-miR-192-5p
- hsa-miR-204-3p
- hsa-miR-3674
- hsa-miR-655-5p
- hsa-miR-31-3p
- hsa-miR-466
- hsa-miR-889-3p
- hsa-miR-8485
- hsa-miR-25-3p
- hsa-miR-196a-5p
- hsa-miR-4672
- hsa-miR-431-5p
- hsa-miR-5089-3p
- hsa-miR-221-3p
- hsa-miR-513a-5p
- hsa-miR-3941
- hsa-miR-4643
- hsa-miR-1277-5p
- hsa-miR-3156-3p
- hsa-miR-548b-3p
- hsa-miR-5682
- hsa-miR-4773
- hsa-miR-19b-3p
- hsa-miR-4323
- hsa-miR-27b-3p
- hsa-miR-585-5p
- hsa-miR-1251-3p
- hsa-miR-744-3p
- hsa-miR-5689
- hsa-miR-483-5p
- hsa-miR-605-5p
- hsa-miR-3912-3p
- hsa-miR-6866-5p
- hsa-miR-5685
- hsa-miR-93-3p
- hsa-let-7c-5p
- hsa-miR-532-5p
- hsa-miR-615-3p
- hsa-miR-4789-3p
- hsa-miR-603
- hsa-miR-548c-3p
- hsa-miR-222-3p
- hsa-miR-4301
- hsa-miR-3189-5p
- hsa-miR-4781-3p
- hsa-miR-4668-3p
- hsa-miR-4732-5p
- hsa-miR-374b-3p
- hsa-miR-24-3p
- hsa-miR-4511
- hsa-miR-4423-5p
- hsa-miR-27a-3p
- hsa-let-7b-5p
- hsa-miR-7-2-3p
- hsa-miR-4690-3p
- hsa-miR-149-5p
- hsa-miR-215-5p
- hsa-miR-187-5p
- hsa-let-7a-5p
